# resistance to chemicals: increased (pyocyanine)

Organism: Saccharomyces cerevisiae S288C
Source: Saccharomyces Genome Database phenotype annotations

Genes whose perturbation gives this phenotype (14):
- BUD30 (Dubious open reading frame; unlikely to encode a functional protein, based on available experimental and comparative sequence data; not conserved in closely related Saccharomyces species; 96% of ORF overlaps the verified gene RPC53; diploid mutant displays a weak budding pattern phenotype in a systematic assay): null, large-scale survey PMID:14605211
- CAT5 (putative monooxygenase CAT5): null, large-scale survey PMID:14605211
- CCM1 (Ccm1p): null, large-scale survey PMID:14605211
- ELO2 (fatty acid elongase ELO2): null, large-scale survey PMID:14605211
- MRPL17 (mitochondrial 54S ribosomal protein mL46 MRPL17): null, large-scale survey PMID:14605211
- MRPL22 (mitochondrial 54S ribosomal protein uL22m MRPL22): null, large-scale survey PMID:14605211
- PCP1 (rhomboid protease PCP1): null, large-scale survey PMID:14605211
- PET130 (Pet130p): null, large-scale survey PMID:14605211
- PGD1 (Pgd1p): null, large-scale survey PMID:14605211
- RRG9 (mitochondrial ribosome assembly protein RRG9): null, large-scale survey PMID:14605211
- RSM18 (mitochondrial 37S ribosomal protein bS18m RSM18): null, large-scale survey PMID:14605211
- RSM27 (mitochondrial 37S ribosomal protein mS33 RSM27): null, large-scale survey PMID:14605211
- TPS1 (alpha,alpha-trehalose-phosphate synthase (UDP-forming) TPS1): null, large-scale survey PMID:14605211
- YNL184C (uncharacterized protein): null, large-scale survey PMID:14605211

Parent terms: is a resistance to chemicals: increased
